EGR1 (early growth response 1) (part 3 of 6)
Homo sapiens, GTRD 20.06

Method: at least one ChIP-seq meta-cluster of the factor in the promoter, -1000 to +100 bp from the transcription start site

Bound genes, continued:
SNHG17, OCIAD2, ELL, NRIP3, ENSG00000255916, AL359710.1, ENSG00000234177, DCBLD1, ZSCAN2, ENSG00000256591, AC068189.1, MAPK9-DT, QNG1, ZBTB44, H2AC21, NDUFB11, UBALD1, OSBPL11, GNPTG, PEA15, PAPSS2, HCG20, TCIRG1, DHRS3, GON4L,
RPL37A, CMC1, BICD2, EHMT1, MIF4GD, GNAQ, ENSG00000214077, ADORA1, BNIP1, UPK3A, RPAIN, C22orf46P, CCDC30, ENSG00000222604, SNRNP48, ZNF790-AS1, FAM221B, ENSG00000238166, ENSG00000225398, CHD2, SEPTIN7P13, FHIP2A, RPS17, SUGT1P4-STRA6LP-CCDC180, TTC39A,
DDX43, CDC26, AL133346.1, ADRA1D, SLC44A3-AS1, STRN, DUSP11, ENSG00000235501, GPKOW, CPSF4, POGLUT1, SORL1, ENSG00000168852, ADPGK-AS1, COX7A2L, FHAD1-AS1, H4C3, LINC02550, CLEC2B, IQGAP1, ENSG00000223401, SOCS6, KBTBD11, SOCS4, CEACAM21,
LST1, CCT8, ZNF274, ZNF517, FBXL3, FAM222A, AFG3L2, COL4A1, SRRM4, AC007952.4, C9, PRDX6, UGDH, APOBEC3G, IQSEC1, PACSIN2, TYW5, MED25, TAL1, GNAI1, RRN3P1, BARHL1, DGKD, GPR176, MOB4,
CRLS1, ENSG00000144455, GML, LRIG2, FBN1-DT, TAF7, PLEKHA8, SOWAHA, ENSG00000181222, GALK1, TTC14, CCDC169, ENSG00000257488, CHD5, CFAP69P1, EFCAB6-DT, PSD2, ITM2A, WFDC3, USP6NL, SNRPD3, RNASEH2A, PAM, MARCKS, ENSG00000253603,
RNF2, PITX3, ZNF320, CA5B, AC004837.2, SYNGR2, COL6A3, SLC43A1, MIEF1, CDYL-AS1, AMANZI, CDC40, ENSG00000226200, DIRC3, PROX1-AS1, AC073842.1, ENSG00000167774, ENSG00000267740, SLC28A1, SLC25A4, ZFP42, SMIM30, ZBED11, MIR152, GRB7,
PLAUR, RAI1, ZNF740, CBX5, AL162386.2, PPIL6, ENSG00000166984, TIMP2, MT-TH, RAPGEF4-AS1, ILRUN-AS1, NAGLU, PSCA, MRPL27, Z82244.2, HILPDA-AS1, ENDOD1, PPRC1, ORC6, HOXB-AS4, MIR3659HG, TRIM80P, TYW2, E2F8, AC080038.2,
SPSB3, DDN-AS1, CA12, KIF5A, SMTNL2, MIR6807, CSF2RB, EPM2A-DT, ENSG00000124593, MMS19, MIR4669, RB1, DBR1, ENSG00000226853, CORO1C, AC104564.5, CADM4, AC087388.1, AL161937.1, CFAP58, HSP90AB1, NDUFS4, MYB, MYO18A, ATXN1L,
GDF11, PCDHGC4, DOCK1, SLC24A3, HS3ST2, GTF2IP4, HELQ, ZDHHC24, ISYNA1, DYRK3, MAPDA, GIGYF2, MIR100HG, ENSG00000254348, CAPN15, AHR, PXDNL, CBR3-AS1, SLC44A4, SOX12, RSPO2, FNIP2, ZNF101, MT-TA, POLR2C,
TFAP4, GMDS, CANT1, OXR1, LRRC43, RAP1GAP2, NUP210P1, HERPUD2-AS1, ALG1, PTRH1, ASB2, RAET1E-AS1, SYN1, SASH1, COA7, S1PR1, ZKSCAN2, HRG, ASCL1, SYS1, SRSF4, NECTIN1, RLBP1, SLIRP, HOXC13,
FUT8, TRIB1, H1-0, ROBO2, TUBB, ZDHHC8BP, PDE8A, VPS33B-DT, IFT20, LIMK1, PCK1, TMEM14B-DT, SESN3, ENSG00000224086, ZNF511, NDUFAF7, BMS1, H2BC21, SLF1, SKI, TTLL3, SKAP2, CYGB, ADORA2B, KLF1,
PCSK9, ENSG00000234142, LINC01260, STK36, TPCN2, S100B, LOC124903750, ALDH1A3-AS1, C4orf46, SIL1, CEP85, AL136304.1, ENSG00000253954, PLD4, RUMY2, AMZ2P1, AAMP, TBC1D10C, GAS6, CCDC88B, PTPRE, AL138831.1, MRM1, ENSG00000234026, TTC1,
PRXL2A, BRIP1, RBM39, FDX1, NCKAP1, STK17B, SPATA12, PDHB, NIFK-AS1, TRAPPC10, COL27A1, SPESP1, CNR2, DDX21, ZKSCAN3, WDR86, CNNM3, MAFF, CASTOR3P, LOC105369728, YME1L1, NRG1-IT1, CD109-AS1, GLG1, GCNT1,
SHH, DOCK2, LY6K, DTNA, PRPF4, ENSG00000232503, PYGO2, ENSG00000243491, AL161669.3, CD8A, TBP, PCF11, SPATA4, PSD2-AS1, ENSG00000219329, C11orf21, LDHB, ZNF599, SH3PXD2A, EIF1AD, TUFM, AC100778.3, HOXB-AS3, ELOVL4, FBRSL1,
KCNA1, ENSG00000252011, SLC23A2, OTOAP1, KREMEN1, ZNF789, UBXN8, FIRRE, TIGD6, AC007991.3, AC114956.1, B4GALT2, PPP1R12A-AS1, ENSG00000237590, ENSG00000258623, CAMTA2, RABGGTB, ENSG00000249141, DHDH, RADIL, LINC01569, APBB1, CASP6, GPR85, ENSG00000258999,
MET, SACK1H, ACER2, KNG1, ACSL4, PLCB3, UTP23, ENSG00000283663, C19orf81, ILDR1, PYCARD, LIN28B, LINC01215, PEAK3, H2AC12, ZFAND1, GINS3, AL117379.1, AC005901.1, HACL2, BCL2, LOC101927588, LRWD1, TTI1, NAV1,
ENSG00000282278, PRR5-ARHGAP8, AC010735.2, COX20, SLC26A10P, DEPDC5, RNA5SP242, LOC107984643, RPN1, ENO3, CD52, HIPK3, TMEM245, FGFR2, ENSG00000227486, CIB2, ENSG00000276771, H2BC26, LINC02897, PRR12, ENSG00000272772, ZNF225, FAM3B, ENSG00000223804, MIR2116,
ENSG00000269533, PRELID3B, KARS1, AC026191.1, KCNG3, HSD17B6, PIK3C2A, ACP6, EXOSC1, ENSG00000204709, RMP64, RAMP1, LOC105371279, TBX4, RNA5SP478, PCBP4, MIR34B, ZNF747, ZNF174, POLD1, ZMAT1, KCNQ3, TMEM63A, NUPR1, STARD10,
RLF, PYCR2, YIPF2, ENSG00000227110, AC093503.1, FHOD3, ENSG00000203321, CENATAC, FBXL17, SCART1, ENSG00000283411, GDPD5, HAUS6, CDC20B, RPL39, AP003498.1, TMEM42, EEIG1, NCSTN, ANKEF1, SMIM22, ZNF300, ENSG00000268903, TFB1M, LGALS3,
SFXN4, MZT2B, RPGRIP1, TMEM117, SENP5, SUPT6H, KIFC1, TSPYL6, SPATA32, BABAM1, RAD21, ENSG00000214433, GTF2H2C, ZNF223, RCN2, PITHD1, NR0B2, GH1, GBA2, CLIP1, CCL3L3, RNU5F-1, LOC105371240, CDC42SE2, LGI3,
BUB1B, MARCHF10-DT, NT5C3A, SWAP70, EIF5A2, ETNPPL, FBXO7, SLC38A6, HOTAIRM1, MRPS6, TREM1, ITGA1, RNA5SP528, MIR142HG, GOLGA7B, SERPINF1, CLCN7, HAUS4, ADAMTS14, BMPR1A, BICRA-AS2, PPM1H, SH2D3C, CBLN3, TMEM50B,
AQP9, DNAJC13, FCN1, HINT3, MESD, NGRN, GALNT3, ENSG00000214347, ENSG00000271335, MBD3, BCL2L13, ENSG00000246982, ST13, SH3PXD2A-AS1, DCBLD2, EXOSC6, MVP, ADAMTS19, RPL6P25, MYL12-AS1, GPT, ENSG00000275944, RIBC1, TTTY15, HEYL,
RPS29, SMG1P3, ENSG00000267321, PGM5P2, OLIG3, SULT6B1, TCF3, EXOG, RAD23B, MEGF9, SEC24A, NT5C, ZNF19, DPH5-DT, LITATS1, KAT14, P2RY6, PHTF2, ZNF876P, PI16, AL354824.1, AC114489.1, VIPR1, ENSG00000228174, ENSG00000259717,
MACROH2A2, TACC3, BBIP1, SGO2, ZNF337, AC109322.1, FLT3LG, MUL1, CTDP1, MYOM3, SLC7A5, THSD1, CELF4, AJ009632.1, TMT1A, ENSG00000273025, ZBBX, OPRL1, GAL3ST1, VWA8, ENSG00000204434, LRBA, TMED10, SETD5, SLC7A5P1,
ZBTB14, ARMC10, ENSG00000274265, PTGDS, PSMA4, UCN2, MBLAC2, SPACA9, BAG6, AL512604.3, RNGTT, MRFAP1L1, PLAAT3, SCRN1, ENSG00000254233, PRKD3-DT, LRP4-AS1, PRSS36, ENSG00000267121, AC106028.2, ENSG00000233797, STYX, GMPPA, EXOC2, SESTD1,
ILK, IRF2-DT, UBR1, EBF4, H3C1, ENTPD1-AS1, EIF4G1, AC134043.2, HAX1, GPR137C, CLN3, VARS2, RUFY3, IFITM2, NAXD, TRMT13, PCNX2, DEPDC1B, LINC00501, ENSG00000225386, GPR63, MANF, CP, MRPS30-DT, ETFB,
CHAC1, ENSG00000283635, SGPL1, RNPEPL1, LINC02577, GNA13, ENSG00000277143, ARHGAP44, TANK, PRRX2, PHB2, MTCH1, TRIT1, NAB1, FZD1, ENSG00000245910, PLEKHJ1, GRN, OGA, C6orf89, MPPE1, ENSG00000172746, SMARCD2, PPP1R11, USP37,
MOV10, ENSG00000241146, HBG2, GP1BB, FIP1L1, CYREN, SLC22A23, RANBP3L, AC112219.2, ENSG00000261071, NOS3, SDHD, OGFOD3, DGAT1, RNF32, ZFP30, SNX22, SMIM19, FBXO45, UBA1, CALU, TLE4, MAP3K4-AS1, GMIP, CIAO1,
FRG1-DT, DUOX2, AP3S1, LHPP, ZFP3-DT, COL18A1, ZNF484, ENSG00000223799, AL353604.1, CDC42EP2, FNBP1, DNAJC30, SRSF8, ZNF804A, POU2F2, ENSG00000260233, FAM87B, AC024581.1, AC110058.1, TTC36-AS1, GPR75, ENSG00000258881, CILP2, COQ5, SMIM10L2A,
GATA3-AS1, EXOC6, MIR4425, BBLN, ENSG00000279164, ENSG00000251508, UNC119B, ENSG00000267174, AC117394.2, MLXIP, ENSG00000227755, ENSG00000260519, ENSG00000218586, NIN, SLC39A1, TAMALIN, GABBR1, C16orf86, LINC01485, GMPS, FGFR3, PUM2, EEF1A2, ZNF48, SAMM50,
STRA8, PIK3CD, TRIM6, PCSK7, RBM12B, ST8SIA5-DT, ORMDL2, ATP5MJ, CAMKV, PDZD8, COPB2-DT, ZNF710, GNAS, N4BP2L1, TMBIM4, RYK, REV1, PRRX1, MAPK1, ARID1A, MED6, ITGB3BP, CDC42, CSH1, SYNCRIP,
BTG4, FCHSD1, DCP1B, LOC100505774, ENSG00000265008, ZNF823, ILRUN, EPHX1, PIP5K1A, AL358472.4, PPY, ARHGAP11B-DT, ENSG00000231643, AP2B1, CRACR2A, BKGD, PDCL3, GET4, DOCK5, PAM16, BCL7A, SPG21, SNHG25, REST, SP6,
XPNPEP3, AC108693.2, NAMPT, ENSG00000268186, VCF1, MIR30B, MAOB, HYMAI, EXOC1, PPIE, FSTL4, HSPA4L, ENSG00000238137, ENSG00000236869, CEP63, NME7, GLIS1, PBRM1, MAGOH, ATP5IF1, SPHK2, PHLDB2, C10orf67, BRICD5, SCAMP2,
MOB1A, AC019257.2, ATAD2B, SNX32, KCNT1, LINC01775, VKORC1L1, MARK2P19, IVNS1ABP, HSPA5-DT, TOX2, RPL12P12, ENSG00000260944, KCNK12, TRGJP1, ANAPC11, EXOC3L2, SMPD4, LZTS2, ENSG00000257126, SYT16, ZNF783, AL583722.3, RASSF5, FAM76A,
ANXA7, FBXL5, SGCA, LINC01010, VEGFA, DNPEP, SNX16, ZNF133, LUZP6, ENSG00000258082, EOLA2-DT, PPM1K, MIR4522, PSEN1, HIF1A, ENSG00000215296, AC135050.5, CDK1, EGOT, KLHDC8B, LHFPL3, AATF, PNKD, SIRT2, PRKAR1B-AS1,
SCARB1, SMAP2, TCEA2, SNRPD2, EIF3A, GABBR2, LINC01465, RAB3D, PLA2G6, MCC, SYNJ2BP, ENSG00000224358, STK40, STAT3, MT-TS2, ENSG00000233639, SMDT1, LINC00869, NEK5, CXADR, WLS, AC123595.2, TM7SF2, RAX2, ADM2,
TRIM36, ENSG00000224758, ANKRD36BP2, AL354892.1, TSNARE1, TXN2, ENSG00000224441, OPLAH, LOC105378482, ENSG00000254692, CAST, ARAP2, KYNU, SFSWAP, ENSG00000224467, LY75, LCA5, AC048341.2, ENSG00000279048, PDE2A, COMMD4, SLC35A5, YPEL1, DRC10, CC2D1B,
C17orf75, RALB, CD81, TOPBP1, PPP1R1B, KANSL3, SEPTIN2, RPS25, PIGG, CTTNBP2NL, TMEM170A, THAP7-AS1, CEP95, ENSG00000242686, LINC01126, HJV, ENSG00000224897, DNAJC6, AHI1-DT, ARHGAP20, IGSF9B, AL121890.2, ROCK1, DNAJB8, RP9P,
ENSG00000254099, SUCLA2-AS1, MOB3B, PPM1G, CRIM1-DT, HPS5, NPHP4, ENSG00000264668, KAZN, LINC02985, DEAF1, BRD4, NCAM1, YKT6, VPS13A, METTL1, CNOT2, TNNC2, PPME1, LOC105370941, AC073050.1, ANAPC4, EIF2B2, UTF1, DNAJB14,
ENSG00000256514, RRM2, UBE2L5, CYP39A1, PPP3CA, GCDH, GZF1, BHMT, USP33, PIP4P2, SRSF6, TLR5, ACVR1, CDK20, RNU6-1004P, LOC107986277, ENSG00000258790, ANAPC2, PHF12, RPL23AP11, AC079414.3, PILRA, TCP11L1, OTULINL, ATG4C,
AC010719.1, MYG1, VPS33A, PABIR3, EXD3, DRD4, CRIPT, CD274, SLK, HAS1, SIGLEC5, MIR4734, ENSG00000248537, LOC124900282, DIPK1B, PRXL2B, ENSG00000259755, SLA, OGT, RIF1, TTC29, ENSG00000169093, HBE1, RPL12P34, R3HDM2,
BTBD7, LINC02210-CRHR1, TNFRSF10B, AL391069.3, CLIC3, TXNL4A, AC069213.1, SNAPC5, NDE1, TSPAN17, STX3, PXN-AS1, SECISBP2L, AC068831.6, SCAMP3, MIR583, HNRNPUL2-BSCL2, AGBL2, EXOC7, AL133551.1, ACTB, WDR5, RNF5, LIFR, ZNF200,
HILPDA, ACOT8, MPP2, PCOLCE2, BOK, SSBP3, RN7SL346P, RAB3A, ENSG00000270876, LAMTOR5-AS1, SLC38A11, FAM161B, GRIN2A, AC084809.1, AC110285.6, CENPA, CBX2, JADE2, POU5F2, DNAAF1, RBKS, RUNX2, LOC400627, DNASE2B, ORMDL1,
KC877392.1, ZNF318, ARHGEF17, PSME1, RNA5SP324, SERPINI1, BRCA2, INPP5F, AC093627.3, LOC105370921, ZBP1, STAT6, HSPA2, SLC27A6, ABCB9, ITSN1, KIRREL2, PTP4A1, VIL1, COL1A1, ENSG00000262583, ATP6V1G1, MANBAL, RPF1, JAGN1,
PYROXD2, METTL22, ENSG00000231544, CFB, ENSG00000279771, EIF3J-DT, SLC12A5-AS1, TMEM38B, SIRPA, HECW2-AS1, PARP10, SLC7A6OS, NGLY1, ENSG00000228350, RILP, KATNB1, ADD3, ZFAND2A, ARL2-SNX15, AC090617.1, ATP2C1, TMEM185A, YIPF6, TBC1D10A, KNCN,
TCTA, MDP1, ENSG00000283515, CYP2S1, TSFM, RPS18, RABEP1, PINX1, ENSG00000255213, BLZF1, AP4E1, UBAC2, ORC1, ACTR6, KIAA1191, ENSG00000232789, AL358613.2, MTMR3, ENSG00000280378, AMMECR1L, KCNJ8, TNK1, COA5, SLC25A37, BAX,
FOXRED1, SLC31A1, CCNI2, UGT1A3, ENSG00000267299, ENSG00000276805, DOLPP1, AL360182.2, FHL1, CRACD, PIK3C2B, SCAMP1-AS1, PPP2R5B, AL358473.1, ENSG00000274647, GPR12, ARL5AP3, UNC50, AC139149.1, AC118755.2, BASP1, TRMT112, SETD1B, RPS2P36, PCGF3,
AL359397.1, PRRT2, ENSG00000274949, RBM27-POU4F3, RHBDD1, ASPM, LINC01664, ERGIC2, IARS1, TRUB1, PTPN5, BAIAP2, ITGA5, RPL7L1, MORC3, MKLN1-AS, MAPKAPK3, IL12RB2, LINC01960, CERS2, SPRED3, LINC01159, ITPKC, DNAJC21, ZNF182,
LGALS8, VSTM5, RNVU1-26, SSH1, RNU5D-1, DHX15, KLHL3, DOK3, H2AZ2-DT, YPEL4, MEF2C-AS1, ATE1, PIP4K2B, CSRNP3, PLLP, LCN6, PSMA6, SCLT1, SLC25A21, MUC12-AS1, ENSG00000184414, ENSG00000272647, GADD45G, ZFAND2A-DT, LHX9,
KBTBD7, ZNF583, RUBCN, ENSG00000282206, AC099508.1, TNFRSF19, RSPO3, CD63-AS1, LOC124907725, FAU, MIR132, GPR183, RNFT1, RORA, DMAC2L, ENSG00000254893, CCDC50, CASC3, KPNB1-DT, LSM8, RAD9B, RPS27, ENSG00000274020, KTI12, DMBX1,
BMPR2, PFKL, SLC19A3, SEPSECS, CPEB3, BUB3, ENSG00000270604, ENSG00000149557, ARMH1, GIT2, PAXBP1, SHOC2, ABCD3, LOC105376944, P3H2-AS1, MORN1, GJC1, ENSG00000266865, CLEC4OP, LYN, LOC107987282, UNG, GAB2, TMTC3, HYPK,
TMUB2, EMX2OS, AHCTF1, SNRPN, VCL, QKI, MIR4300HG, DLD, UNC13A, NRP1, ACTN2, SLC9B1, TAF1A, AC119677.1, GNG12, UQCR10, MAPK9, RAB20, ASB8, GUK1, WNT1, WDFY3, PCK2, SEMA7A, TMEM198,
PCSK1, CLDN16, CSAG1, PRRG2, TMEM50A, ADGRB2, ENSG00000260735, RSRP1, AP004550.1, ZNF407, FARP1, MORN5, ENSG00000278860, PHOX2B, BHMT2, GEMIN7, AC005520.5, BSN-DT, LOC124903031, GEMIN2, TRIO, GTF3A, KCNH8, PRTG, MANEA-DT,
H1-1, COXFA4L2, BACC1, CD70, LEPROT, CFAP300, CAPZA2, MIR3678, ENSG00000244649, AL357673.2, HECW1, TSGA10, MRPS2, TUBA1C, TMEM171, AL162311.3, ENSG00000214796, SEMA4B, NOP10, CTTNBP2, ZNF189, PTRHD1, SNRPD1, KCTD13, ENSG00000233529,
MIR212, RAB2A, ENSG00000277830, SFTA2, CLCN6, ENSG00000254621, R3HDM1, ANKRD50, SIAH1, AP4S1, LSM12, SIRPB1, CYP4B1, AL137060.3, SAXO3, EXOSC3, DSTN, GADD45A, SLC4A1AP, Z98752.4, LRRC17, PLOD2, AC113391.2, AC010761.2, ENSG00000283234,
PPTC7, ENSG00000274798, UGGT2, POU2AF1, AP2S1, CDKN2D, SNTA1, ACAP1, PSMD9, WDR81, NBPF3, PALM, ARMC9, MYO19, NDUFC2-KCTD14, RAB23, HOXD3, ETFRF1, AC068413.1, KDELR1, SAYSD1, AL133372.2, CACNA1D, MON2, SPEN,
UQCR11, AC091820.2, MT-CO2, ENSG00000255552, TATDN3, MILIP, RARRES2P6, SOS1, PIP5KL1, CPLX2, CRABP2, PRODH2, MEX3A, YWHAH-AS1, JUNB, CLEC3B, TMEM121B, AC018653.3, NEIL3, LOC124900463, KIAA0232, MGRN1, ACAP3, CDX2, DLL1,
MIDN, ERV3-1, WNT3, SGK2, VTI1A, SYT11, MT-TC, MAEL, CDH4, BSCL2, SBNO1, TSPOAP1-AS1, TASOR, GATAD2B, GART, ENSG00000267360, ARF1, ENSG00000273189, NHLRC1, ENSG00000258592, CABP1, AC006483.2, HOMEZ, CLNS1A, METTL5,
ENSG00000256164, MRPL19, GALM, HGS, AD000671.3, LTBR, SLC28A3-AS1, KIAA1755, CXXC4, ZSCAN16, CHD3, RHBDL3, CNST, C1GALT1C1L, RBAKDN, GYS1, RHBG, AC006449.2, OLFML2A, KCTD21-AS1, NEDD8, RPS4Y1, ENSG00000267125, PRRT4, PPP1R13B,
MKRN3, LINC02268, LPP-AS2, BMP4, FECH, TBC1D24, MCL1, KIF1C, MPI, CCDC88C, MLLT1, FUOM, AC104564.3, TIMM29, TMEM201, KLHL22, NDUFS3, FZD5, ENSG00000105889, SNX13, CEP41, CRY2, BNIP3, DIPK1A, RN7SK,
TINAGL1, FAHD1, ACSL6, ALKBH3-AS1, EDC3, TXNDC12, METRNL, ZNF326, IP6K2, ZNRF3, NDUFB1, KLHL24, IRAG2, HDAC3, USP2, IPO7, ADAM10, SAMD3, PRRC2C, CREB3L2, MSH2, LMF2, AC099524.1, PGS1, ZNF410,
STKLD1, TMEM44, BICDL1, RPRD1B, SNORD54, GNPNAT1, LOC101928087, AL365356.3, ERO1B, SELENOW, LAMB2, SEPTIN10, SNORD12C, TMPO-AS1, PINK1, YPEL3, RPL31P24, SNORA10, LEMD1-AS1, FAAH, ZNF576, ZNF598, ENSG00000233246, RACK1, PTPN21,
NTNG1, ENSG00000228512, SEPTIN4, COQ9, SLC35C1, UPB1, USP42, NDUFV1-DT, TRIML2, ABCD4, NCAM2, HHIP-AS1, ANKRD29, DDRGK1, AKR1A1, SLC28A2-AS1, ZNF18, RPL23, CCDC82, ANP32E, PAG1, SRP19, POR, LILRB4, P2RY12,
PPP1R35-AS1, PTPRA, ANO6, DPCD, ABCC5-AS1, LRRC24, CBX6, FAM120B, LCOR, YY1, TP53I3, PLCG1-AS1, ANP32B, ANKLE1, LOC105274304, MCF2L, TADA1, SDHAP2, DDX39B-AS1, EXD2, AC009063.1, ENSG00000233825, PIGP, MARCHF7, NCOA7,
LINC01280, SLC29A4, PRH1-PRR4, ENSG00000283065, IL9R, MAPKAP1, CFAP298-TCP10L, ZNF217, ENSG00000283332, AGPAT4-IT1, ENSG00000254791, LHX6, ENSG00000144785, KRTAP10-10, SGMS1, ENSG00000283619, ACSM5, MIR640, ENSG00000112541, WDR11-DT, MTCP1, SNX30, ENSG00000272146, BPHL, SMU1,
SH3GLB2, CSTF3, ENSG00000273674, TTC13, CDC42EP3, RN7SL254P, C17orf113, THOC5, DNAJB4, ZSCAN21, KAT2A, SSR4, ENSG00000246889, CDC50A, ETS2, ENSG00000274430, LINC01287, FADS2, PPP3R1, ENSG00000225905, YLPM1, AP003354.2, FAM20B, PDSS2, NRF1,
ENSG00000265257, GATA3, CNR1, FAM53B, PLXNB2, COX15, EEPD1, MIR3677, SNRPA1-DT, RALGDS, TTC39A-AS1, SOWAHC, COL9A3, SLC25A39, SAFB2, DIAPH1, RPL19, MIR6814, PHPT1, WNT11, ELAVL1, PRPS1, TBPL1, PIN1-DT, PATL1-DT,
ENSG00000255221, C1R, ZC3H7B, ZNF746, THNSL1, TAFA5, ENSG00000254286, RBM48, PCYOX1, ZBTB17, ACACB, P3H2, MIGA2, MAT2A, JUP, ARMC7, THTPA, PRRT1, EXOSC8, APLP1, RAB4A, ENSG00000249485, CNTLN, SLFN5, SAT1,
FAM221A, ISG15, GUSBP11, TSTD2, EHD1, ENSG00000272679, NR2C2AP, TSEN34, TM2D3, CTNS, TUT7, LUC7L3, ALKBH8, CCNA1, IQGAP2-AS1, ENSG00000237054, FLT1P1, GABRE, C8orf58, MYCBP2, CD3D, RASA4, CEP152, ENKUR, ITGB1BP1,
NAXD-AS1, HSD17B1, PRELID3A, PQBP1, ENSG00000267422, YAE1-DT, FSCN2, CFAP68, NT5DC4, ZNF879, ARHGEF6, HCG27, RPL7, IGHD3-9, GRIA1, L2HGDH, ENSG00000226964, ENSG00000272853, ASNSD1, SRSF5, SUDS3, UBE2I-AS1, BAZ1B, BTN3A1, PCSK6-AS1,
WDR37, ABHD12, METTL6, GOLGA5, SATB2, NHLRC2, AC009309.1, NKAPP1, GLRB, ZNF862, CTNNA1, ENSG00000259409, EFHC1, SMARCAL1, ENSG00000282995, DICER1, ZNF16, LOC101927727, SRPK2, AREL1, ENSG00000145075, WWC2, CTU2, TOP3A, MIR223HG,
PDCD2L, NPDC1, RBPJ, LINC02518, RNVU1-27, SURF1, LYPLAL1, NANS, SIX1, MCCC2, PLEKHN1, SNRNP35, KHDRBS3, SLC39A11, ENSG00000188365, USF1, AC105105.1, RIPK4, MIR6853, ATP13A2, AC004832.4, SLC37A4, ZNHIT3, APH1A, DCK,
H4C1, KLHL27, RNF213, PAIP2B, ENSG00000277583, ZNF473, MIR638, ENSG00000226856, RPLP2, PLOD3, STX1B, PFDN6, SLC4A8, POLM, SFT2D2, IDH1-AS1, CCT4, ENSG00000269243, RRAGC, SENCR, HMGCR, VPS37B, TMBIM1, TNKS2-DT, ENSG00000279742,
MYOM1, VASH2, ENSG00000278077, RN7SKP190, INTS8, NOC3L, ENSG00000282840, ING4, SLC10A4, UNC13B, EXPH5, ATP6V1E1, CLIC1, CIP2A, ZNF547, MINDY4, NR3C1, CCNO, CFAP46, STC2, PSTK, ARNT2, NF2, SLAMF1, CISD3,
TSPAN10, SUPT7L, YBEY, OSBPL9, TMEM161B-DT, GPR35, SHC1, PIP4K2A, ENSG00000141979, CWC22, TTC39C, RFX5-AS1, NVL, ZNF280D, AC008280.3, C6orf132, ADCY10P1, RNU6-89P, AC025437.3, DRAM2, AP001267.2, SLC35A3, VPS35, HES6, RUNDC3A,
ENSG00000257135, ALDH16A1, GGCX, ENSG00000219993, CINP, MIR5094, TRPS1, KCNJ2-AS1, AC026202.3, ZNF354A, LOC646548, FAF1, EREG, LINC01686, TNNT1, PGGT1B, LMTK2, ENSG00000205579, KCTD9, LRMDA, ENSG00000258224, ATP6V1F, AC008572.1, YIPF4, PCYT2,
MIR618, RPIA, SYT7, ENSG00000258376, GRID1, FAM110A, CCL15, RPL12, CREB3, CYC1, POLD4, LPL, ZNF771, SIM2, SLC52A2, PPP4R1, TOE1, ENSG00000272524, Z99774.1, ATG16L2, TRIM28, RPL39L, CFAP65-AS1, STX4, AXIN2,
EMC1, MDH2, ENSG00000271099, GATD1, UBE2D2, HOXC9, SEMA3F, LRRC40, PTPN23, CENPI, SNAI3, BAG1, L3HYPDH, TTC9-DT, B3GAT3, RPS20P29, GPR137, ENSG00000235013, B9D2, OAS3, POLR1HASP, SCD, PRPF39, HINT2, CCDC86,
ARMC2, ENSG00000233928, RAB11FIP5, ERI2, ENSG00000233203, AL360270.3, STK17A, COPS2, POM121, ARPC1A, PRKG2-AS1, ENSG00000260729, AC104564.2, MEF2D, DVL1, ADAMTS10, ATP5PO, TRAPPC14, IQGAP3, CTDSP2, TTI2, LINC01117, UBE2J2, ASTN1, RFX3,
AC073610.2, ENSG00000276784, SAFB, ENSG00000213904, AVL9, THUMPD2, SEM1, LOC105372738, LRRC14, PDE1B, SNX29, ZNF569, ITGAL, CACNA1E, CTTN, TMEM229B, PARD6B, ENSG00000229299, SLC9A1, CAPG, DUSP5, ATP5MG, EIF2AK3-DT, TESPA1, BSG,
DZIP3, RNU6-1068P, MAFB, IL33R, ENSG00000279296, CDK5R1, RAVER2, LOC124903931, LIM2, ZFP3, MAGI1, NLGN2, ENSG00000225446, SEMA5B, FGD6, STXBP4, AL663074.1, RNU6-1106P, LMBR1L, SMAD2, MIR34C, ZSWIM7, CRTC3, RBM15, FRK,
HADHA, NDUFA13, ENSG00000267986, MIR4512, NUP107, OXLD1, PCBP3, EDEM1, ARAP3, LINC03009, SH2B1, MARCHF6-DT, AC026471.5, SLC22A17, IAH1, CFAP184, CFAP298, TPGS1, LINC01270, SLC66A2, CHEK2P2, RNF139, AC013394.1, CASP3, TRIM3,
LOC105372710, PSMD14, LINC00507, ALKBH1, GPN2, SBK2, GM2A, NXPE3, ARFGEF1, SF3A3, ENSG00000227543, RNF103, GOLM1, BEND3P2, ENSG00000267416, AC022364.1, ACTG1, IFNGR2, RAD51AP2, AL589990.1, BLOC1S1, CYP2C18, ATF4, C2orf69, SNRPE,
ENTPD8, DIABLO, AL109945.1, ENSG00000262304, SNU13, ENSG00000266575, AL356488.2, AC016738.1, JMJD7-PLA2G4B, NGFR, EOLA1-DT, LINC02774, MICU1, MTUS1-DT, WDFY4, NUDCD2, ENSG00000227959, RNF126, KICS2, ENSG00000279075, LTA, TBC1D12, PIK3R1, AC093620.1, AKTIP,
MGME1, MIR2113HG, IRF3, PARAIL, GABARAPL1, LINC01990, DNPH1, AC005759.1, DNHD1, LYPLAL1-DT, CTF1, NAP1L1, TRIAP1, ENSG00000258957, LINC02160, CIDEA, TFIP11-DT, PURG, SRSF3, RHOT2, CISD1, LRSAM1, FGF14-AS2, RGS3, IWS1,
SRP68, ENSG00000258754, EMC10, SPAST, ENSG00000272692, GCLC, TRIM44, CCDC12, ENSG00000204791, MATCAP1, ENSG00000251317, ACAA1, ACHE, AC004023.1, EOLA1, DLG1-AS1, SRSF1, AC090948.2, HIBCH, TMEM175, AL392172.1, GRM2, PUM1, COQ8A, UQCC3,
ENSG00000235848, FLNB, DEPDC4, MADCAM1, SH2B3, MIR4703, PHC3, TBC1D14, LY75-CD302, BPGM, ENSG00000233352, CCDC106, OXER1, PRODHLP, FRMD4A, IGFBP2, ENSG00000111850, AC055811.1, STX16-NPEPL1, ILF3-DT, ENSG00000254427, TIGAR, ST7-OT4, ZNF81, BORCS8,
UCHL1, ZNF543, ZNF558, LINC02028, CHMP2B, NUDT2, AC124067.2, AL161785.3, MFAP2, C11orf98, HIF3A, FASTKD5, ZNF263, SLC29A2, BHLHA15, PIP5K1B, ENSG00000243993, CTSZ, ZNF438, BORA, CFAP36, ELOVL2, PITPNM1, MIR301B, NHSL2,
NPAS2, CEP290, AL031710.2, HIP1R, ZCCHC9, AC068790.3, AP006623.1, DHX33, MUTYH, RYR3-DT, PGAM2, PABPN1, PTPN22, ITGA9-AS1, CPQ, GRK1, SLC5A2, AZIN1, ARRB2, DDX5, CDT1, TXN, ABCA5, TOR1B, SRSF2,
ENSG00000249240, AC017083.1, ENSG00000258017, DOK2, MEAF6, MLC1, ZFTA, HISLA, PLA2G4E-AS1, DDB1, TMEM210, OSTC, TSPYL2, RBM17, TMEM268, DDX11-AS1, CCDC121, ENSG00000277718, TMEM150C, MAGOHB, PDGFRB, SGK1, ENSG00000233038, GDI1, SMIM14-DT,
LOC102724135, ARMC5, ENSG00000283138, TRIP11, LINC00327, RNU6-1301P, ROGDI, TPM4, AL157813.1, MAP2K5-DT, SLC25A15, AC006511.4, PPP1R3B, DIS3, ENSG00000249539, LBP, ADAT2, LINC01448, TACC1, ODAD4, ENSG00000272081, MRPL28, LONRF3, PIK3CD-AS1, SETX,
SCFD1, DLC1, MMP9, MAFA, CST6, PITPNM3, CHST15, SNX15, LINC02434, ARL11, BANP, IER5, EIF4B, ROMO1, ARHGAP23, AF111169.2, MED17, NDNF, ENSG00000177822, WDR45B, CACTIN, ENSG00000235354, GARNL3, LY6E, GBGT1,
WDR83, NLRP10, MIA2, PLEKHA4, MRPS11, EHBP1L1, GK, ENSG00000233626, CFL1P1, PKN1, DNAJC8, ICMT-DT, DOC2A, POLR2E, TMEM39A, CD40, TRIP13, ENSG00000254333, SHPK, BPNT1, ZMYM3, DDHD2, ENSG00000219784, OSGIN2, ANKRD11-DT,
ZNF562, NCKAP1L, EMG1, TPD52, RNF40, RPS19BP1, C9orf50, CDK4, TINF2, TSLP, MAP3K21, MAGED1, ALG10B, LOC105375610, DRAM1, DIO2, ANGPTL1, MYO10, P2RX4, AC005618.1, TMEM41B, APC, ENSG00000253549, ALKBH3, ARF6,
AURKAIP1, PSMF1, POLDIP3, MOGS, ENSG00000273345, SLC18B1, XPO7, LINC00504, SRP14, RBM27, ENSG00000166848, TTL, GCNA, KY, AP5B1, GCC1, COPA, KCNN3, ENSG00000204422, ERLIN2, CGB2, FAM114A2, ANO10, NALCN, FRG1CP,
UCP2, CCT8L1P, DLG5, ZNF503-AS2, AC127002.2, RN7SL1, SRCAP-AS1, CRTAM, LOC105372253, MSI2, MIR3665, PRUNE1, L3MBTL3, COL7A1, ENSG00000254887, MAPK8IP1, AC025287.2, ENSG00000239899, SNORD43, CHGB, SLC27A1, SCO1, GRIN2C, LINC02172, WDFY2,
FBRS, AGFG2, AP003068.1, AL355001.2, ENSG00000279865, ENSG00000167807, EXOC5, HNF4G, ARHGDIB, CXCL1, MBD1, SRBD1, TMEM238L, PPP1R12C, LRPPRC, NUDT16L2P, WTIP, LINC01585, GRAMD1C, EML1, PIKFYVE, CENPBD1P, ENSG00000235361, ATCAY, RFC2,
RMRP, NANP, SNORA5C, CPT1C, UBALD2, GIMAP1, LBX1, ABITRAM, CCDC62, AHCYL2, SLC45A3, HAPLN4, SPG11, CRKL, AKR1B1, PURB, SCUBE1, TMEM267, GFM1, TAF15, HOXC5, IL23R, KPNA3, PROCA1, LOC284788,
GALNT18, NOP56, LMO7, LIAS, ZNF782, WBP11, CYB5R1, SCAND1, SLC1A1, LRP3, HSPB2-C11orf52, BOLA3, CACHD1, CHUK, ZNF688, GALNT4, MTMR8, SOCS2, DNAJB12, KCNAB3, SYTL2, SLC29A3, LOC124900193, EMG1-1, ZFYVE16,
RNU6-1046P, ASXL2, BCAR3, C8G, ENSG00000271525, ADAM17, CIMIP2C, ANXA2R, PAX1, NOTUM, SPCS3, MIR378D2HG, ATP2A2, AL645608.2, CT62, UBA3, AL109811.4, RAF1, AIFM1, CCNH, GAREM1, DACT3, SLC35E3, LINC02613, HDAC10,
ENSG00000234548, ENSG00000267179, SACK1G, THOC7, TPPP3, P3H3, DGKG, PPP2R5C, CKS2, KCND2, ENSG00000262879, ENSG00000226819, PIGZ, AC011481.1, ENSG00000228322, ENSG00000228274, SERF2, POFUT3, HBM, CHRNA7, TTC9, AP000474.1, REXO1, ZNF568, NOP53,
VRK3, URB2, TADA3, CDC42BPG, AC092119.3, PRDM2, FHL3, AC005625.1, MED19, Telomerase-vert, SKA3, MEMO1, GLIS2-AS1, JPH1, STYXL1, CENPS-CORT, TMEM18, STOML2, ENSG00000246596, DIMT1, SEMA6A, SDF2L1, ZNF549, LINC02525, PLA2G4C,
AL109976.1, ISG20, LDHC, TASP1, ZBTB45, C11orf97, PACRG, AUP1, BRD3OS, FST, ENSG00000279378, LYRM9, ZSCAN5A, ATG10, MIR548X2, GRINA, CHRNB4, NT5C2, ENSG00000283220, AC005920.1, MRPS15, AP1S2, VPS4A, STEAP4, PRKAR2A,
LINC00520, ENSG00000270982, NOL4L-AS1, ENSG00000258704, HES4, CNTN4, POGK, ORC2, LITAF, MEIS2, COX18, CCDC148-AS1, TNFSF13B, IDH1, AC025283.2, WAC, RNF167, NFYB, AC008443.4, AL449423.1, TP53BP1, AC087393.2, ENSG00000245112, SNORD27, NQO1-DT,
ADAT3, SAMD13, ZNF8-ERVK3-1, ALAD, CDH13-AS2, ZNF20, NLRP14, DDHD1-DT, ENSG00000241721, FCSK, LCN10, ENSG00000237074, PLPPR1, ST14, ENSG00000260081, MGAT1, CTDP1-DT, RBM47, ZNF671, PPP1R15B, LSG1, FAM78A, IRAK2, LAIR1, ZBTB7B,
CRYBA2, EAF1, ATP6V1E2, ZNF595, SNAI3-AS1, RELN, NUFIP1, ENSG00000227711, PPP1R9A, ATP1A1, CUTC, COPS8-DT, AP000282.1, AC005523.1, FANCG, CCNJ, USP15, GFM2, ENSG00000225806, EIF4E2, AC127024.3, C1RL-AS1, AARSD1, AC105105.3, TMEM102,
TPTEP1, CDADC1, LINC01778, VWA5B2, AC254633.1, SLC25A3, TMPOP2, AL513523.3, HSPA9, UBE4B, MRPL18, ABHD11, TSHZ1, LINC02693, ROCK2, TRIM47, CMC4, ME3, RNU4-2, DLG2, WNT2B, ENSG00000257839, ZNF737, SLC39A8, MSL3,
CCDC102B, OARD1, VIM-AS1, IFT38, TANGO6, SLC25A10, RNVU1-7, DCSTAMP, EFCAB14, PPL, SUPT20H, RNVU1-34, LINC00687, TMEM160, AC136475.5, ENSG00000267148, SAT2, ENSG00000236021, LINGO1-AS1, SHISA5, MKKS, ADRB1, PELP1, NEURL1, FGFR4,
IL5, DEPP1, H2BC15, RBSN, KCNAB2, AC022784.3, PLS1, ZNF512, USP6NL-AS1, LINC00635, ZFPM1, RNF17, CSNK1G1, LIN7A, AP001893.3, RIPK2, KRT75, LINC02363, AC023347.1, MMP24OS, LBR, GRAMD2B, MPC1, GTF2H5, FGF1,
HIST1H3B, IRX5, SLC8A2, TRIM24, NAT1, RNF138, NRG2, AP000911.1, ZFP14, PRKDC, MTCL2, VNN1, AK2, ENSG00000236269, ENSG00000244036, RARS1, KRT7, AC126696.1, OSM, ARHGAP12, HVCN1, ENSG00000263063, FGFR1, CAPRIN1, GOLPH3L,
PEDS1, ZNF248, STAM-DT, TUBGCP6, AL589739.1, AL356441.1, TULP3, DIS3L-AS1, AC246787.2, DACH1, AC091045.1, DNAI7, MIR124-1HG, MOB2, ENSG00000228485, MPDU1, TNFRSF8, DPH7, ENSG00000227141, PCDHGC5, C10orf88, COX6B2, ZFYVE1, USP43, BICD1-AS1,
NR1D2, CHRM1-AS1, KIAA1191P2, ANAPC16, LOC105374524, CKAP2, FAM20A, ERN2, STRADB, AC022726.2, RAB6B, EFCAB11, SLC16A13, EOGT, CCDC159, KDM7A-DT, SLF2, WNT5A, ZNF610, UBIAD1, TET2, ENSG00000229407, RAPGEF4, CGRRF1, UQCC6,
ATPAF2, SNED1, MS4A4A, ENSG00000226445, HOXD1, LRRC8E, ZNF843, YAF2, ARHGAP31-AS1, IGF2, DNAJA2-DT, DRC9, PKP4, DLGAP1-AS6, CIDEB, MGAT4A, RNASEL, ENSG00000224311, JAG2, MIER1, AL121761.1, LINC01399, HSP90AA1, GAK, PMS2,
MAFG, RPRD1A, HEXB, STRAP, ERGIC1, MEF2C-AS2, H2BC4, ENSG00000280057, PUS10, TXNDC16, RASSF3-AS1, ENSG00000255517, PMS2P3, RNA5SP493, TMEM33, SPTLC3, AL449266.1, ENSG00000267375, GPR21, CCZ1P1, ENSG00000267265, MPHOSPH6, SMAD3, SQLE-DT, ENSG00000273154,
AC013451.2, PAN3, SDS, WDR74, PANK2, CT66, TSACC, ZCCHC8, RAPGEF6, MT-RNR1, RPL38, SFTPC, SRPK1, CHST4, TRABD2B, WASL-DT, TNNT3, INTS13, TPT1, ZYX, AC012150.1, SLC30A1, ARNT2-DT, SNX9, PDE4B,
NRBP2, ZIC2, ENSG00000236456, KCTD1, SBF1, ENSG00000253553, ENSG00000273015, RHBDD2, NHS, TRIP6, ENSG00000248740, MED27, C19orf33, ZSWIM6, AC018680.1, MIR4655, COPS7A, AL161772.1, CFAP161, SUGT1, ENSG00000240180, ENSG00000225880, PRDM5, KIF12, ENSG00000232065,
MFSD8, EVA1C, SELENON, PRR3, BTG1, LOC105375924, RALGAPB, ELOVL5, ITLN1, CNTNAP1, ENSG00000272741, NIBAN3, INPP5D, AL033528.2, CSTA, PLD3, FNTA, AC008667.4, NUDT4, CDK12, ENSG00000279073, CSE1L, DUX4L17, GCAT, ENSG00000266824,
ENSG00000280308, MRM2, PAQR8, RGS11, ENSG00000231467, TMPPE, TMEM9, MIR4487, CCDC92, CCDC3, STAP2, TRAPPC6B, RSAD1, SNRPA, NR2C1, SPRY2, OR1AB1P, LINC01354, AC090826.2, RSU1, AC105206.1, ADCY6-DT, AC006504.7, GOLGA6L9, ZNF821,
SPATA2L, SLC30A7, GSR, LATS2, ZSWIM3, CACNG7, IRF4, NFKBIZ, TFPI2, ENSG00000231513, AC011495.3, SDR42E1, CBARP, AL139099.4, TCF15, ARHGAP19, RCOR3, AC007881.2, LY9, SEC1P, LTK, RPS20, GGN, FHOD1, CD72,
ENSG00000203804, ZNF280A, RASA2, GNAZ, FKBP9, LACTB2-AS1, ZNF175, PAX6, ENSG00000257582, PGRMC2, TPRKB, NLE1, MED24, WSCD2, TNS2-AS1, TTYH2, APOBEC3B, MYO15B, AC110285.4, ENSG00000277013, AL138831.2, ENSG00000261727, AC104564.4, KMT5A, OAS2,
ZNF292, VPS26A, H2AC13, LINC02614, HDHD5-AS1, BMS1P4, SPNS1, DNAAF8, KXD1, FHIP1A-DT, HNRNPA2B1, ZNF287, ENSG00000260382, TIPARP, PPP1R3F, ZDHHC14, PIGS, ZMYND15, ATP5F1C, ENSG00000271741, LOC105371083, ZNF554, RABAC1, NDUFAF1, CENPQ
